microRNA set: EDA
Species: Homo sapiens
Database: miEAA, miRTarBase mature

microRNAs (1):
- hsa-let-7f-5p
